Multipotent Progenitor cell:Undefined
Homo sapiens, Enrichr library CellMarker Augmented 2021

Set type: marker genes of a cell type
Resource: http://biocc.hrbmu.edu.cn/CellMarker/

Genes (100):
ABI3 AIF1 APBB1IP APOL3 ARHGAP15 ARHGAP9 ARHGEF6 BIN2 C1QA C1QB C1QC C3AR1 CD163 CD300A CD34 CD38 CD4 CD48 CD53 CD74 CD84 CD86 CD93 CELF2 CIITA
CMAHP CMKLR1 CSF1R CSF2RB CTSS DOCK2 ELMO1 EVI2A EVI2B F13A1 FCGR3A FGL2 FGR FLI1 FOLR2 GBP4 GIMAP1 GIMAP4 GIMAP5 GIMAP6 GIMAP7 GIMAP8 GMFG GPR34 HAVCR2
HCLS1 HLA-DPA1 HLA-DPB1 HLA-DRA IGKC IKZF1 IL10RA IL16 IRAK3 JCHAIN LAIR1 LAPTM5 LCP2 LILRB4 MPEG1 MS4A4A MS4A6A MS4A7 MYH11 N4BP2L1 NCKAP1L NOTCH4 P2RY14 PARVG PECAM1
PIK3CG PLEK PLVAP PPP1R16B PTPRC RASAL3 RASGRP3 RCSD1 RGS1 RNASE6 SAMSN1 SASH3 SELP SLA SNX20 STAB1 TAGAP THY1 TNFRSF1B TRIM22 TYROBP VSIG4 WDFY4 XAF1 ZEB2
